male meiosis chromosome segregation
Macaca mulatta, Gene Ontology annotations

The cell cycle process in which genetic material, in the form of chromosomes, is organized and then physically separated and apportioned to two or more sets during the meiotic cell cycle in a male.

Identifier: GO:0007060
Parent terms: is a meiotic chromosome segregation; part of male meiotic nuclear division
Child terms with annotated genes: male meiosis chromosome separation (1)
Aspect: biological process
Evidence codes: IBA biological aspect of ancestor; IEA electronic annotation

Genes annotated directly (2):
- A0A1D5RJ78: involved in, IEA
- TEX11 (testis expressed 11): involved in, IBA

Further genes annotated to more specific terms (1):
M1AP
